# Biogenic Amine Synthesis

Organism: Mus musculus
Source: miEAA, miRPathDB WikiPathways mature

microRNAs (3):
- mmu-miR-1905
- mmu-miR-3091-3p
- mmu-miR-337-5p
